# crebbp

Organism: Homo sapiens
Source: Harmonizome dataset GeneRIF Biological Term Annotations
Set type: biological term
Association: gene-biological term associations from literature-supported statements describing functions of genes
Measurement: association by literature curation

CREB binding protein. This gene is ubiquitously expressed and is involved in the transcriptional coactivation of many different transcription factors. First isolated as a nuclear protein that binds to cAMP-response element binding protein (CREB), this gene is now known to play critical roles in embryonic development, growth control, and homeostasis by coupling chromatin remodeling to transcription factor recognition. The protein encoded by this gene has intrinsic histone acetyltransferase activity and also acts as a scaffold to stabilize additional protein interactions with the transcription complex. This protein acetylates both histone and non-histone proteins. This protein shares regions of very high sequence similarity with protein p300 in its bromodomain, cysteine-histidine-rich regions, and histone acetyltransferase domain. Mutations in this gene cause Rubinstein-Taybi syndrome (RTS). Chromosomal translocations involving this gene have been associated with acute myeloid leukemia. Alternative splicing results in multiple transcript variants encoding different isoforms. [provided by RefSeq, Feb 2009] (NCBI Entrez Gene Database, 1387)

Genes (17):
AMOTL1 BCL11B BCL2L1 CBFA2T3 CDKN2A CREBBP EP300 FAT4 FBXO11 GATA3 GLRX ITGA2 NBL1 PLA2G4D TGM4 TRRAP USH2A
